Organism: Drosophila melanogaster
Source: Alliance of Genome Resources disease annotations
Evidence codes: IEA electronic annotation

Associated genes (1):
- CG11679 (uncharacterized protein): implicated via orthology, IEA based on RMND1 (Hsa)

Disease: combined oxidative phosphorylation deficiency 11
A combined oxidative phosphorylation deficiency characterized by neonatal hypotonia, lactic acidosis, death in infancy and in some cases respiratory insufficiency, foot deformities, or seizures that has material basis in homozygous or compound heterozygous mutation in the RMND1 gene on chromosome 6q25.1.
Identifier: DOID:0111481
Synonyms: combined oxidative phosphorylation defect type 11; COXPD11; infantile encephaloneuromyopathy, due to mitochondrial translation defect
Parent terms: is a autosomal recessive disease; is a combined oxidative phosphorylation deficiency
